Transcription factor: Neurod6 (neurogenic differentiation 6)
Species: Mus musculus
Database: DoRothEA, low-confidence levels D and E
Confidence scale: A (highest, curated) to E (lowest, predicted from motifs or co-expression)

Confidence E, positive mode of regulation (327):
4933402J07Rik, Abcc12, Actl6b, Actl9, Adam2, Adam30, Adamts19, Adcy8, Adgb, Adgra1, Adrb3, Afm, AI593442, Amer3, Ankrd34b, Ankrd34c, Arpp21, Asb10, Ascl1, Asic2, Atoh1, Atp12a, Atp1a3, Atp6v0a4, Avp,
Awat2, AY761185, Banf2, Barhl1, Barhl2, BC048671, BC051142, Bcan, Bpifa1, Bpifa3, Bpifa5, C1ql2, Ca10, Cabs1, Cacng2, Cacng3, Cacng7, Caly, Camkv, Cartpt, Cbln2, Cby2, Ccdc185, Ccdc33, Ccer1,
Cdk5r2, Cdsn, Cela3a, Cela3b, Celf3, Chrna2, Cimip1, Cimip4, CK137956, Cnpy1, Col6a5, Cplx2, Cpn1, Crh, Csn3, Cst9, Cstdc2, Ctnna2, Ctxn3, Cylc1, Cylc2, Cyp24a1, D630023F18Rik, Ddn, Defa17,
Defa2, Defa20, Defa21, Defa22, Defa23, Defa24, Defa25, Defa26, Defa27, Defa28, Defa29, Defa3, Defa30, Defa31, Defa32, Defa33, Defa34, Defa35, Defa36, Defa37, Defa38, Defa39, Defa40, Defa41, Defa42,
Defa43, Defa5, Defb36, Dgkk, Dll3, Dmrt1, Dmrtb1, Dmrtc2, Dpysl5, Egr4, Elavl3, F9, Fam163b, Fam216b, Fam25a, Fetub, Fezf2, Fmr1nb, Frmpd2, Fscb, Fshb, Fstl5, Fut9, Gabbr2, Gabra1,
Gabra3, Gabra5, Gabra6, Gabrg1, Gabrg2, Gabrq, Gad2, Gal3st3, Gap43, Garin3, Garin5b, Gfap, Gh, Gng13, Gp2, Gpr22, Gpr6, Grid2, Grin1, Grm4, Gtsf1l, Guca1a, Hbq1a, Hbq1b, Hcrt,
Hdgfl1, Hoxd13, Hpca, Hpcal4, Hrh3, Hs3st4, Htr2c, Htr5a, Il1f9, Jph3, Kcnc1, Kcnc2, Kcnj4, Kcnj9, Kcnq2, Kif2b, Kif5a, Krt31, Krt33a, Krt33b, Krt34, Krt35, Krt71, Krt77, Krt82,
Krtap1-5, Krtap3-1, Krtap3-2, Krtap3-3, Krtap4-7, Krtap5-2, Krtap8-1, Lce1e, Lce1g, Lelp1, Lhfpl3, Lhx1, Lhx2, Lhx3, Lrfn2, Lrrc10, Lrtm2, Lypd4, Marchf11, Marchf4, Mbl2, Mmd2, Mobp, Mog, Mpped1,
Ms4a15, Ms4a3, Mt4, Myod1, Ncan, Nefl, Nell1, Ngb, Nkx2-1, Nkx2-2, Nr2e1, Nrsn1, Ntsr2, Nxph1, Olfm3, Olig2, Opalin, Otos, Otx2, Paqr9, Pcdhac2, Pdcl2, Pdha2, Pdyn, Pgk2,
Pglyrp4, Plppr1, Plppr5, Pmch, Pmp2, Pou3f4, Ppp1r17, Prkcg, Prodh2, Prr18, Prr30, Prr35, Prr9, Prss1, Prss2, Prss3, Pth, Ralyl, Rbmxl2, Rgs7, Rit2, Rlbp1, Rpl10l, Rptn, Rsph6a,
Saa4, Sall3, Scn1a, Scrt1, Semg1, Serpina7, Serpinb11, Serpinb12, Shd, Six3, Six6, Slc17a6, Slc22a6, Slc24a2, Slc25a31, Slc32a1, Slc39a12, Slco1b2, Slco6c1, Slco6d1, Slitrk1, Sncb, Sntg1, Sohlh1, Spaca1,
Spaca3, Spaca7, Spata16, Spata31d1a, Spata31d1b, Spata31d1c, Spata31d1d, Spink4, Spmap2, Spmip9, Spock3, Sppl2c, Sprr4, Sst, St8sia3, Stxbp5l, Svs3a, Svs3b, Syngr4, Synpr, Tagln3, Tbata, Tbc1d21, Tbr1, Tex55,
Tmco5a, Tmem132d, Tmem229a, Tmem235, Tmem270, Tmprss11f, Trpd52l3, Try10, Try4, Try5, Ugt1a10, Ugt1a8, Ugt1a9, Umod, Unc5d, Unc93a, Unc93a2, Uncx, Vstm2a, Vstm2b, Wnt7a, Zbbx, Zdhhc22, Zic3, Zic5,
Zmat4, Znrf4
